Organism: Homo sapiens
Source: Comparative Toxicogenomics Database

Marker or mechanism genes (6):
- ATG5 (autophagy related 5): PMID 26568842
- ATG7 (autophagy related 7): PMID 26568842
- HOXD13 (homeobox D13): PMID 27725143
- IL1B (interleukin 1 beta): PMID 1884014
- IL7 (interleukin 7): PMID 17151827
- NUP98 (nucleoporin 98 and 96 precursor): PMID 27725143

Disease: Lymphopenia
Identifier: MESH:D008231
